HP_PRIMARY_MICROCEPHALY
Homo sapiens, MSigDB 2026.2.Hs, Human Phenotype Ontology

Primary microcephaly. Head circumference below 2 standard deviations below the mean for age and gender at birth. [https://orcid.org/0000-0002-0736-9199]

Exact source: HP:0011451

Members (110):
AFF3, AFG2A, AK2, ANKLE2, ARHGEF2, ASNS, ATXN7L3, BORCS8, BUB1, CDK4, CDK5RAP2, CDK6, CENPE, CEP135, CEP295, CEP63, CIT, CLPB, COASY, COG7, CRNKL1, CTNNB1, DNM1L, DST, DTYMK,
DYRK1A, EEFSEC, EIF5A, ELFN1, EOMES, FBXO22, FIG4, FRMD4A, FZR1, GINS3, GON4L, GRIN2A, GTF3C3, GTPBP1, GTPBP2, HIVEP2, IARS1, IER3IP1, IFIH1, INPP4A, ITGAV, KAT6A, KATNB1, KDM2B, KICS2,
KNL1, LAGE3, LGI1, LMNB2, MAU2, MCPH1, MDGA2, MECP2, MED16, NBN, NCAPD2, NDE1, NOTCH3, NSF, NUP188, NUP37, PCDH12, PDCD6IP, PHGDH, PORCN, PPFIBP1, PPP1R15B, PSAT1, RBBP8, RELN,
RNF2, RNU4-2, RNU5B-1, SASS6, SLC1A4, SLC25A12, SLC25A19, SMC3, SNAPIN, SPOP, SRSF1, STIL, TBCD, TBL1XR1, TELO2, TOP2B, TP53RK, TPRKB, TRAPPC12, TRAPPC14, TRIO, TRMT10A, TSEN54, TUBB, TUBB3,
TXN2, UNC13A, VAC14, VPS4A, WDR83OS, WSB2, YRDC, ZEB2, ZNF335, ZRSR2
